GTP metabolic process
Sus scrofa, Gene Ontology annotations

The chemical reactions and pathways involving GTP, guanosine triphosphate.

Identifier: GO:0046039
Synonyms: GTP metabolism
Parent terms: is a nucleoside triphosphate metabolic process; is a purine ribonucleotide metabolic process; is a purine ribonucleoside triphosphate metabolic process
Child terms with annotated genes: GTP biosynthetic process (10)
Aspect: biological process
Evidence codes: IEA electronic annotation; ISS sequence or structural similarity

Genes annotated directly (1):
- RHOA (ras homolog family member A): involved in, ISS

Genes annotated directly: involved in, IEA (5):
RAB23, ENTPD7, RAN, LRRK2, AK3

Further genes annotated to more specific terms (10):
NME9, IMPDH1, NME7, NME2, NME3, NME6, NME1, NME5, A0A5G2QF48, NME4
